cilium organization
Xenopus tropicalis, Gene Ontology annotations

A process that is carried out at the cellular level which results in the assembly, arrangement of constituent parts, or disassembly of a cilium, a specialized eukaryotic organelle that consists of a filiform extrusion of the cell surface. Each cilium is bounded by an extrusion of the cytoplasmic membrane, and contains a regular longitudinal array of microtubules, anchored basally in a centriole.

Identifier: GO:0044782
Synonyms: microtubule-based flagellum organization
Parent terms: is a organelle organization; is a plasma membrane bounded cell projection organization
Child terms with annotated genes: ciliary basal body organization (5); intraciliary transport (31); cilium assembly (234)
Aspect: biological process
Evidence codes: IBA biological aspect of ancestor; IEA electronic annotation; ISS sequence or structural similarity

Genes annotated directly (2):
- ccdc32 (coiled-coil domain containing 32): acts upstream of or within, IEA | involved in, IBA
- cep78 (centrosomal protein 78kDa): acts upstream of or within, ISS; IEA | involved in, IBA

Genes annotated directly: acts upstream of or within, IEA (5):
- wdr19 (WD repeat domain 19)
- rttn (rotatin)
- ift172 (intraflagellar transport 172)
- catip (ciliogenesis associated TTC17 interacting protein)
- ift140 (intraflagellar transport 140)

Genes annotated directly: involved in, IBA (9):
- wdpcp (WD repeat containing planar cell polarity effector)
- cfap126 (cilia and flagella associated protein 126)
- fam161a (FAM161A, centrosomal protein)
- kifap3 (kinesin-associated protein 3)
- iqcg (IQ motif containing G)
- armc2 (armadillo repeat containing 2)
- mns1 (meiosis specific nuclear structural 1)
- ttc17 (tetratricopeptide repeat domain 17)
- fam161b (FAM161B, centrosomal protein)

Further genes annotated to more specific terms (238):
tctn2, LOC100486474, ehd4, ccdc57, fuz, ift25, ccdc13, LOC101730880, dvl3, snx10, fbf1, tmem17l, gsn, rilpl1, ift20, ssx2ip, txndc15, LOC100493511, dcdc2, rsph6a, ttbk2, ttc8, pierce2, LOC105947023, hyls1,
ccdc66, galnt11, dnal1, dync2i1, ablim3, b9d1, dzip1l, rp1l1, tmem138, LOC100496251, dzip1, ahi1, nek2l, dnmbp, cfap46, cfap44, cep70, poc1a, nup93, macir, dnaaf10, cep83, rsph1, cibar1, mks1,
cfap184, lrrc61, dnaaf5, cfap161, ift56, odad1, cfap43, trappc14, tcp10l2, ehd3, dync2li1, cibar2, cfap20, LOC100490189, ift70a, nup188, dnaaf6, ccno, LOC100490346, armc9, cdc14a, cc2d2a, drc7, LOC101734221, rfx2,
tctn3, LOC116410516, ift57, poc1b, drc4, rsph9, ift81, hoatz, kif3b, tmem17b, dusp23, foxj1.2, dnah3, cfap206, ttc12, ccdc39, tekt4, cfap47, ccdc40, fam149b1, LOC101731483, tctn1, tekt3, asap1, ccdc42.2,
cfap70, gorab, daw1, ift122, rab27a, dync2i2, septin2, tekt2, dvl1, arl13b, cdc14b, rab8a, pibf1, ift52, c2cd3, tekt1, odad4, LOC100497171, mkks, notch1, tpgs1, LOC100497718, yif1b, LOC116408257, jhy,
itf54, tmem216, cfap221, intu, bbs7, LOC101732395, tmem107, sclt1, dcx, LOC100489248, parva, arl6, ssx2ipl, hydin, ttll1, dnai1, LOC108648942, cep20, arl3l2, bbs9, nphp3, spag16, dnaaf11, elmod3, dnah12,
ccdc42.3, elmod1, LOC105946870, ift74, rab27b, ehd1, dvl2, bbs5, dnah7, iqcb1, cfap65, tmem80, tmem231, tmem67, wdr44, LOC116411510, spag17, b9d2, odad3, ift88, cfap54, wdr35, ablim1, zmynd10, cilk1,
cep131, ift27, rpgrip1, ccp110, ptpdc1, ift80, dnaaf1, bbs2, drc2, LOC116409496, cep89, dnaaf2, cep290, ttc39c, rpgrip1l, ttll5, ttc21a, mak, cep164, iqub, ttll3, dnai2, pcm1, stk3, cep162,
rab23, tbc1d31, bbs1, drc1, spef2, LOC101730911, dnaaf4, bbs4, mcidas, cplane2, dnai3, arl13a, ift46, tbc1d32, ttc21b, dnaaf3, dynll1, ift43, wdr11, cep41, XB5950141, wdr90, tmem237, cfap157, arl3,
cep19, ehd2, LOC116409788, kif3c, LOC116411000, cep126, dnaaf19, lca5, ift38, cfap263, rabl2b, cfap61, LOC116410971
